X-linked hyper IgM syndrome
Homo sapiens, DISEASES (Jensen lab), knowledge channel; confidence from 1 to 5

A hyper IgM syndrome that is characterized by neutropenia and a high rate of gastrointestinal and central nervous system infections and that has material basis in a mutation in the CD40LG gene on chromosome Xq26.3.

Identifier: DOID:6620
Synonyms: hyper-IgM immunodeficiency syndrome type 1; hyper-IgM syndrome 1; hyper-IgM syndrome type 1; hyperimmunoglobulin M syndrome; immunodeficiency with hyper IgM type 1
Parent terms: is a X-linked recessive disease; is a hyper IgM syndrome

Genes annotated directly (1):
- CD40LG (CD40 ligand): confidence 5, MedlinePlus
